# increased liver manganese level

Organism: Mus musculus
Source: Mouse Genome Informatics, Mammalian Phenotype annotations of single-gene genotypes

a greater accumulation of manganese in liver tissue compared to controls

Genes whose perturbation gives this phenotype (1):
- Slc30a10 (solute carrier family 30, member 10): Slc30a10<tm1.1Sommu>/Slc30a10<tm1.1Sommu> PMID:28461334

Identifier: MP:0030598
Synonyms: increased hepatic manganese level; increased liver manganese concentration
Parent terms: is a increased manganese level; is a abnormal liver manganese level
